Organism: Xenopus laevis
Source: Alliance of Genome Resources disease annotations
Evidence codes: IEA electronic annotation

Associated genes (1):
- dap3.L (death associated protein 3 L homeolog): implicated via orthology, IEA based on DAP3 (Hsa)

Disease: Perrault syndrome 7
A Perrault syndrome that is characterized by sensorineural hearing loss and ovarian insufficiency in females and that has material basis in compound heterozygous or homozygous mutation in the DAP3 gene on chromosome 1q22.
Identifier: DOID:0061073
Synonyms: PRLTS7
Parent terms: is a Perrault syndrome
